# Human adenovirus 23 orf 1 protein (gene: E4)

Organism: Homo sapiens
Source: Enrichr library Virus-Host PPI P-HIPSTer 2020
Set type: human proteins that interact, or are predicted to interact, with a virus or viral protein
Resource: http://phipster.org/

Genes (29):
DUT, SQSTM1, VCAM1, ITGA4, ARHGEF4, ELAVL1, ERVK-9, TTN, STAT3, NPM1, ATM, STAT1, B2M, PFAS, BAG3, FN1, GRB2, ESR1, SRC, SUMO2, EGFR, LILRB2, CD8A, APP, KIR3DS1,
LILRB1, ARRB2, TRIM28, EP300
